Organism: Homo sapiens
Source: ChEA3 tissue library, urinary
Content: genes co-expressed with the factor in samples of this tissue

Co-expressed genes (300):
RP11-226E21.4, BMS1P1, SRP72P2, LRIG2, BTBD18, ZNF814, SMG1P7, SRMP2, N4BP2L2, ZNF587, RP11-474L11.5, MAPKAPK5, POLR2J3, AGO3, ARL17B, MPV17L, NPIPB4, ARIH1, TOR1AIP2, HERC4, ZNF891, ZNF557, KCNRG, UBAP1L, CENATAC,
RP11-578F21.1, CTD-2026D20.3, TAS2R31, TAS2R3, TMEM161B, EP400P1, MDM4, NKTR, RP4-814D15.1, TAS2R13, ZNF587B, THAP6, ZNF431, NRDE2, CTD-2540L5.9, SLC60A2, SCAND2P, SAR1B, NCBP3, LINC02210, CTD-2245F17.3, PCBD2, TSSK4, ZNF546, GK5,
ATP8A2P2, RP3-522J7.5, EXOSC6, RPL10AP1, ZNF514, NEIL1, TYW5, THADA, RP11-551L14.4, RBM28, CLDN20, ZNF549, TVP23C, TAS2R4, SPDYE2, SMG1, ZNF383, ZNF8, CATSPER2, FBXL20, ZNF445, RPL7AP2, ECT2L, ZBTB25, PSMG4,
AP5S1, STAG3L5P, ZNF17, GPATCH2L, ZNF675, FAM151B, ZNF264, SLC25A16, VPS53, ETF1P2, ZNF765, SLC35A3, ZNF789, CTD-2522E6.4, HSPA8P3, ZNF283, RP11-436M15.1, HMGB3P21, PBOV1, ZNF506, PIGL, C6orf163, SLFNL1, HIF1AN, MTO1,
RP11-430C7.2, VMAC, KANSL1, UBE2Q2P2, ELMOD3, SPRYD4, ZNF7, ZNF621, RP11-532F6.2, ZNF382, HEMK1, ZNF674, ARL17A, AVIL, MED28, TMEM67, SUZ12P1, SCAI, CHST12, ZNF70, GABPB2, ZNF345, SBF2, AC002543.2, TAS2R43,
MTPAP, GP6, BCAS4, ZNF397, CFLAR, RP3-408N23.4, RP11-420K10.1, TRAPPC2, ZNF713, RP5-1100E15.4, NOL9, RP11-63K6.1, CEP43, CHFR, PSMD10P1, RAD51D, CABP4, PTBP2, RP11-1174L13.2, LRCH3, ZNF320, TCEANC2, ZNF766, ZNG1A, SLC35E3,
DPH6, TRIM72, UBN2, PCSK7, ZNF619, HINFP, A1BG, TAS2R50, RP11-288K12.1, ZNF37BP, SAMD11P1, TAF8, ZMYND19P1, FAM227A, ANKLE2, TAS2R30, RP11-95J11.1, RP11-648O15.1, YIPF4, UBE2CP1, ODCP, SH2D3A, ZNF483, METTL6, SETDB2,
ESCO1, RP11-75A9.3, ZNF207, SLC10A1, ZNF714, HCAR1, ZNF829, FAM186B, RPP14, IRAK4, RP11-687F6.4, RP11-451H23.1, BCLAF3, DUSP28, SMAD2, NAPB, DRC8, GTF2IRD2, VTI1A, TRIM52, C3orf62, AMD1P4, NSUN5P1, MLANA, EPB41L4A,
TM2D1, RP11-673D15.8, WDR73, SIGLEC10, AACS, DZANK1, TIMM23B, ZNF234, ZNF548, ING5, RAD9B, TRIM73, WASH5P, TRMT10B, HMGB1P14, AC010287.1, KRR1P1, TSPAN10, METTL2B, BTBD10P2, TRMT44, IRGQ, NBR2, ATP6V0A2, GCNA,
EFCAB11, FBXO22, RP11-192M23.1, DNAL1, TLCD2, RP11-333E13.4, TAS2R46, RDH13, ABCB9, ZNF793, PRDX2P3, ZNF774, RP11-114M5.1, KHDC4, GUSBP2, ZNF26, RP11-1016B18.1, SSTR2, RP11-52B19.10, YWHAQP5, ZBTB8A, IZUMO1, PEX26, DAPK2, MMS22L,
KRABD2, PUS10, DNAJC24, MYSM1, TCEANC, RSPH3, RP11-286N22.8, MTND4P32, DDX17, MCM9, ZBTB8B, CCDC38, SMYD4, RP11-34P1.1, MTCYBP32, ZNF726, RP3-509I19.6, PLA2G2C, ZNF321P, RP11-444E17.6, CA5A, HEATR9, STKLD1, MTCO3P29, DFFB,
NUP210L, AP006285.1, AP006285.2, XPNPEP3, ZNF599, ART3, RILPL1, HSH2D, C15orf40, RPL7AP65, RP11-229P13.2, VENTXP4, FAM221A, MRNIP, RPS6KA5, AP4S1, FLCN, SPIRE2, RP11-665C16.1, PAAF1, ZNG1F, FCAR, MRPL42, ZNF568, MSS51

Transcription factor: PROX2 (prospero homeobox 2)
